Relations of Homo sapiens OR51F2 in curated interaction databases, through Pathway Commons

OR51F2 interacts with PDIA6 (IntAct/BioGRID) [PMID 30021884].